GO term: hydrogen peroxide metabolic process
Species: Rattus norvegicus
Database: Gene Ontology annotations
Description: The chemical reactions and pathways involving hydrogen peroxide (H2O2), a potentially harmful byproduct of aerobic cellular respiration which can cause damage to DNA.
Identifier: GO:0042743
Synonyms: H2O2 metabolic process; hydrogen peroxide metabolism
Parent terms: is a reactive oxygen species metabolic process
Child terms with annotated genes: hydrogen peroxide catabolic process (17); hydrogen peroxide biosynthetic process (13); detoxification of hydrogen peroxide (3)
Aspect: biological process
Evidence codes: IEP expression pattern; IMP mutant phenotype; ISO sequence orthology

Genes annotated directly (4):
- Egfr (epidermal growth factor receptor): involved in, IEP PMID:21258655
- Nox1 (NADPH oxidase 1): involved in, ISO
- Park7 (Parkinsonism associated deglycase): acts upstream of or within, ISO | involved in, ISO
- Sod2 (superoxide dismutase 2): involved in, IMP PMID:16716903

Genes annotated directly: acts upstream of or within, ISO (5):
- Cycs (cytochrome c, somatic)
- Cyct (cytochrome c, testis)
- Duoxa1 (dual oxidase maturation factor 1)
- Duoxa2 (dual oxidase maturation factor 2)
- Prdx2 (peroxiredoxin 2)

Further genes annotated to more specific terms (27):
- Cat (catalase)
- Duox1 (dual oxidase 1)
- Apoa4 (apolipoprotein A4)
- Gpx3 (glutathione peroxidase 3)
- Cybb (cytochrome b-245 beta chain)
- Prdx3 (peroxiredoxin 3)
- Prdx4 (peroxiredoxin 4)
- Hba-a1 (hemoglobin alpha, adult chain 1)
- Txnrd1 (thioredoxin reductase 1)
- Abcc1 (ATP binding cassette subfamily C member 1)
- Cyp1a1 (cytochrome P450, family 1, subfamily a, polypeptide 1)
- Cyba (cytochrome b-245 alpha chain)
- Duox2 (dual oxidase 2)
- Prdx1 (peroxiredoxin 1)
- Prdx6 (peroxiredoxin 6)
- Txn1 (thioredoxin 1)
- Hba-a2 (hemoglobin alpha, adult chain 2)
- Gpx1 (glutathione peroxidase 1)
- Sod1 (superoxide dismutase 1)
- Mpo (myeloperoxidase)
- Prdx5 (peroxiredoxin 5)
- Cyp1a2 (cytochrome P450, family 1, subfamily a, polypeptide 2)
- Pxdn (peroxidasin)
- Prdx1l1 (peroxiredoxin 1-like 1)
- Hbb-b1 (hemoglobin, beta adult major chain)
- Acox1 (acyl-CoA oxidase 1)
- Ncf1 (neutrophil cytosolic factor 1)
